Compounds and their targets, Probes & Drugs
Organism: Homo sapiens
Each line gives the genes, then the name.

FAAH (biochemical pActivity 8.7) -> CAY10401
FAAH (biochemical pActivity 8.7); DAGLA (cellular pActivity 6.91) -> PD178942
FAAH (biochemical pActivity 8.72); CNR1 (biochemical pActivity 5.89); MGLL (biochemical pActivity 6.85) -> Octane-1-sulfonyl fluoride
FAAH (biochemical pActivity 8.8) -> PD180010
FAAH (biochemical pActivity 8.82) -> Ethylaminopyrimidine derivative 1
FAAH (biochemical pActivity 8.89; cellular pActivity 8.89) -> Benzoxazole derivative 1
FAAH (biochemical pActivity 9.0); DAGLA (cellular pActivity 5.57) -> PD178763
FAAH (biochemical pActivity 9.05) -> PD186594
FAAH (biochemical pActivity 9.16); DAGLA (cellular pActivity 6.2) -> PD179073
FAAH (biochemical pActivity 9.4; cellular pActivity 9.0) -> PD180012
FAAH (biochemical pActivity 9.55; cellular pActivity 9.14) -> TAK 21d
FAAH (biochemical pActivity 9.7); DAGLA (biochemical pActivity 6.3; cellular pActivity 7.42) -> PHOP
FAAH (biochemical pActivity 9.8); MGLL (covalent; biochemical pActivity 9.39) -> PD137790
FAAH (cellular pActivity 4.44) -> CAY10741
FAAH (cellular pActivity 5.2) -> PD187992
FAAH (cellular pActivity 5.46); MGLL (covalent; biochemical pActivity 6.85; cellular pActivity 8.13) -> NF 1819
FAAH (cellular pActivity 5.89) -> PD180466
FAAH (cellular pActivity 6.09) -> PD180465
FAAH (cellular pActivity 6.14) -> PD188001
FAAH (cellular pActivity 6.15) -> PD180460
FAAH (cellular pActivity 6.19) -> FAAH-IN-1
FAAH (cellular pActivity 6.24) -> PD187999
FAAH (cellular pActivity 6.34); MGLL (biochemical pActivity 9.37; cellular pActivity 8.89) -> AKU-005
FAAH (cellular pActivity 6.47) -> PD180464
FAAH (cellular pActivity 6.55); MGLL (inhibitor; covalent; biochemical pActivity 9.31; cellular pActivity 9.06) -> SAR629
FAAH (cellular pActivity 6.68) -> PD188002
FAAH (cellular pActivity 6.77); EPHX2 (biochemical pActivity 9.3; cellular pActivity 8.7) -> PD081321
FAAH (cellular pActivity 6.82) -> PD187463
FAAH (cellular pActivity 7.09) -> PD184065
FAAH (cellular pActivity 7.12) -> Tetra-hydro-naphthyridine derivative 1
FAAH (cellular pActivity 7.4) -> PD181050
FAAH (cellular pActivity 7.51) -> Phenyl 4-(hexyloxy)phenylcarbamate
FAAH (cellular pActivity 7.54) -> PD187461
FAAH (cellular pActivity 7.55) -> PD180459
FAAH (cellular pActivity 7.55) -> PD187998
FAAH (cellular pActivity 7.55) -> PD188000
FAAH (cellular pActivity 7.72) -> PD180461
FAAH (cellular pActivity 7.75) -> PD187995
FAAH (cellular pActivity 7.79) -> PD241351
FAAH (cellular pActivity 7.82) -> PD180462
